Organism: Bos taurus
Source: Gene Ontology annotations
Aspect: molecular function
Evidence codes: IEA electronic annotation

Genes annotated directly (1):
- RPGRIP1L (RPGRIP1 like): enables, IEA

GO term: thromboxane A2 receptor binding
Binding to a thromboxane A2 receptor.
Identifier: GO:0031870
Synonyms: prostanoid TP receptor binding
Parent terms: is a prostanoid receptor binding
